Relations of Homo sapiens MECP2 in MSigDB transcription factor motif sets, through Pathway Commons

MECP2 has its expression controlled by AHR; ATF2; BACH1; GATA3; HLF; JUN; MTF1; NFIL3; NRF1; PITX2; SP1; STAT5A; STAT5B; ZBTB14.